Set: HES4 human tf ARCHS4 coexpression
Species: Homo sapiens
Database: Enrichr library ARCHS4 TFs Coexp
Set type: genes whose expression correlates most with the named gene across public RNA-seq samples
Resource: http://amp.pharm.mssm.edu/archs4

Genes (299):
FOXC1, MNX1, DPYSL4, RP11-641D5.1, ADISSP, ZNF302, NKAIN4, REPIN1, RPL36AP43, CNIH2, RPS24P18, SNRPFP1, RP11-829H16.5, NTF4, H2AZ2, GSK3A, SRM, GADD45GIP1, HOXD13, MIDN, PRR7, DDAH2, PEA15, CCDC106, FBRSL1,
RPS2, IRX1, RPL17P22, CRB2, RPS8P3, AL022237.3, EFS, CTB-50L17.10, RABL6, CTB-63M22.1, GJD2, RP11-325O24.5, SMARCB1, LYLDT1, NME4, PCGF2, ZIC1, TSR3, FAM229A, RPS10, LHX2, UBE2S, CDC34, ZNF282, MAZ,
UBE2E1, RP11-112N23.1, SSBP4, RPL24P8, RPS8, EMX1, RP11-20O24.4, ZIC4, AB019441.29, PGP, HOXD11, CTD-2311A18.1, FAM86EP, AC012671.2, RPS15AP38, NT5C3B, CCDC74A, CDC37, C8orf82, RP5-882O7.1, ARL3, JMJD8, NKD2, MTCP1, COPS9,
ARHGAP39, RPS23P5, KB-1247B1.1, RP11-296O14.1, RP11-494M8.1, AGAP3, NKX2-4, RP3-399J4.2, DNAJC25-GNG10, BBC3, RP11-649E7.8, BCL2L2-PABPN1, RPS16P9, MSRB2, RPL7P19, RPL13P, CTNNBIP1, EMC6, MBD3, PKMYT1, RP11-247I13.3, RP11-83M16.1, RP11-254G11.1, ZNF703, METRN,
DYNC2I1, NRARP, APC2, ZNF598, PPFIA1, MARK4, B4GALT2, AC069154.4, CKB, SEMA5B, PPDPF, C2CD4C, TTYH1, CDT1, RPL8, RPS15AP11, HES5, EEF1A1P41, RP5-1052M9.1, RP11-67P15.1, LRP3, SOX1, RPS15AP40, RPL36AP39, ZMYND19,
RPL7A, CCDC8, RING1, RP11-306I1.1, CTXN1, HOXC4, KB-1582A10.1, PAGR1, RPL5P12, RPS18, UBE2M, AC104843.3, MTA1, KIRREL2, NICOL1, RPS3AP42, RPL35AP21, CSNK1G2, BOC, SIX3, SIX5, AC007394.3, STAP2, RP11-377K22.2, GLIS2,
WDR5, WNT7B, EMD, RP11-587D21.1, RPL37P6, RPL36A, KLHDC8B, NDUFAF8, COL2A1, ISOC2, RPS9, RP11-321C24.4, NOP56P1, RAC3, POU3F3, AC005786.3, CENPV, MRPL23, RPL38P3, BRI3, RP11-156F23.2, SOX2, VPS37D, FBXL19, NDUFB10,
ZSCAN18, RPL31P3, LENG9, LRRC4B, CTB-50L17.2, RP11-1060J15.5, RPS7, CDH20, DET1, H3P6, RP11-398J16.1, NAT14, STUB1, RACK1, RPL27, HNRNPA1P40, RPL26, CHCHD10, CTD-2550O8.7, TMUB1, MZT2B, RPS27P25, C19orf81, ABTB2, CHLSN,
RP11-983G14.3, SNRPA, CTB-47B11.1, GPSM1, RPS11, DDX47, DUS1L, ZNF787, EFNA3, RSPO1, ZNF503, RP11-302F12.1, AC007365.4, IL17RD, WFIKKN1, RPL3P4, FZD8, HMX1, SMARCD3, RPL21P13, NDUFB11, KIF7, RPS15, VARS2, CDKN2A,
EFNB1, MDK, CSNK1E, RPS15AP12, PI4KAP2, AP2A2, CHCHD2, INTS11, RPL17, ZFAND3, RP11-383G10.3, CCDC74B, RP11-195C7.2, RPL13, RP11-283C24.2, FJX1, PPP1R35, EMC8, ISL2, IGFBP2, RP11-36C20.1, CD276, NR2F6, PTOV1, MRPS34,
ZNF768, RP11-536C10.1, AC073657.1, AC111155.1, C1orf122, RP11-215A21.2, ZNF205, ZNF219, ARVCF, RPL17P37, DLK1, RPS17, CELF5, RPS8P10, MLLT1, RPRML, TRABD, RPL17P25, TSPAN18, CDK16, RP11-397E7.1, DVL2, ECI1, RP11-796G6.1, RP13-258O15.1,
RP11-53I6.1, DMRTA1, RPL34P1, H1-10, FAM171A2, COPRS, PUSL1, PRDM16, EMX2, NDN, FUZ, RP11-229A12.2, RPL17P11, RP11-275I14.2, AMH, HOXA11, DTX3, RPL18, RAB11FIP3, HSD11B1L, RP11-462L8.2, RTN4R, RPL17P20, TMEM259
